microRNA set: ZNF549
Species: Homo sapiens
Database: miEAA, NPInter mature

microRNAs (8):
hsa-miR-625-3p hsa-miR-125b-2-3p hsa-miR-155-3p hsa-miR-126-3p hsa-miR-1258 hsa-miR-541-3p hsa-miR-4279 hsa-miR-513b-5p
